Organism: Homo sapiens
Source: miEAA, GO Annotations indirect mature

microRNAs (67):
- hsa-miR-1-3p
- hsa-miR-10a-5p
- hsa-miR-10b-5p
- hsa-miR-1178-5p
- hsa-miR-1182
- hsa-miR-124-3p
- hsa-miR-1269a
- hsa-miR-1269b
- hsa-miR-1272
- hsa-miR-1288-3p
- hsa-miR-129-5p
- hsa-miR-1302
- hsa-miR-1304-3p
- hsa-miR-1322
- hsa-miR-196a-3p
- hsa-miR-206
- hsa-miR-2467-3p
- hsa-miR-26b-5p
- hsa-miR-29a-5p
- hsa-miR-30a-5p
- hsa-miR-30b-5p
- hsa-miR-30c-5p
- hsa-miR-30d-5p
- hsa-miR-30e-5p
- hsa-miR-3134
- hsa-miR-335-5p
- hsa-miR-339-5p
- hsa-miR-3622a-5p
- hsa-miR-3664-5p
- hsa-miR-3678-3p
- hsa-miR-4283
- hsa-miR-4298
- hsa-miR-4421
- hsa-miR-4515
- hsa-miR-4534
- hsa-miR-4639-3p
- hsa-miR-4648
- hsa-miR-4684-5p
- hsa-miR-4685-5p
- hsa-miR-4694-3p
- hsa-miR-4740-5p
- hsa-miR-504-3p
- hsa-miR-541-3p
- hsa-miR-5699-3p
- hsa-miR-571
- hsa-miR-593-3p
- hsa-miR-605-3p
- hsa-miR-654-5p
- hsa-miR-6732-3p
- hsa-miR-6769a-5p
- hsa-miR-6769b-5p
- hsa-miR-6794-3p
- hsa-miR-6798-5p
- hsa-miR-6805-5p
- hsa-miR-6818-3p
- hsa-miR-6837-5p
- hsa-miR-6846-5p
- hsa-miR-6848-5p
- hsa-miR-6895-3p
- hsa-miR-7-1-3p
- hsa-miR-7-2-3p
- hsa-miR-7113-5p
- hsa-miR-8055
- hsa-miR-8082
- hsa-miR-8089
- hsa-miR-92a-2-5p
- hsa-miR-92b-3p

microRNA set: glucose-6-phosphate dehydrogenase activity (GO:0004345)
